# PMC10286822-DataSheet 1.pdf-0-AKT3 AKT3

Organism: Homo sapiens
Source: Enrichr library Rummagene kinases
Set type: gene sets mined from supplementary tables of open-access papers
Resource: https://rummagene.com/

Genes (11):
- BCL2 (BCL2 apoptosis regulator)
- CCNE2 (cyclin E2)
- CHEK2 (checkpoint kinase 2)
- EGFR (epidermal growth factor receptor)
- FANCG (FA complementation group G)
- FOXA1 (forkhead box A1)
- HRAS (HRas proto-oncogene, GTPase)
- MAP2K1 (mitogen-activated protein kinase kinase 1)
- MSH6 (mutS homolog 6)
- PIK3R1 (phosphoinositide-3-kinase regulatory subunit 1)
- RAD50 (RAD50 double strand break repair protein)

Study: PMC10286822
